Organism: Mus musculus
Source: miEAA, miRWalk GO mature

microRNAs (5):
- mmu-miR-124-3p
- mmu-miR-23b-3p
- mmu-miR-375-3p
- mmu-miR-7b-5p
- mmu-miR-9-5p

microRNA set: GO0061009 common bile duct development
